Organism: Caenorhabditis elegans
Source: WormEnrichr library GO Biological Process AutoRIF
Set type: genes linked to the term through PubMed papers that mention both

Genes (49):
- daf-1 (Cell surface receptor daf-1)
- gsk-3 (Glycogen synthase kinase-3)
- sax-1 (Serine/threonine-protein kinase sax-1)
- gcy-34 (Soluble guanylate cyclase gcy-34)
- sun-1 (Sun domain-containing protein 1)
- cul-4 (Cullin-4)
- odr-1 (guanylate cyclase)
- egg-4 (Inactive protein-tyrosine phosphatase egg-4)
- dsb-1 (Double-Strand Break factor)
- lin-1 (ETS domain-containing protein)
- flr-4 (Serine/threonine-protein kinase flr-4)
- rict-1 (RICTOR_N domain-containing protein;Rapamycin-insensitive companion of mTOR domain-containing protein)
- gcy-33 (Soluble guanylate cyclase gcy-33;guanylate cyclase)
- lin-45 (Raf homolog serine/threonine-protein kinase)
- gcy-27 (Receptor-type guanylate cyclase gcy-27)
- mpk-1 (Mitogen-activated protein kinase mpk-1)
- wee-1.3 (Membrane-associated tyrosine- and threonine-specific cdc2-inhibitory kinase wee-1.3)
- let-60 (Ras protein let-60)
- daf-8 (Smad protein daf-8)
- dpy-21 (Lysine-specific demethylase 9)
- mbk-2 (Dual specificity tyrosine-phosphorylation-regulated kinase mbk-2)
- cdc-6 (Cell division control protein)
- daf-4 (Cell surface receptor daf-4;Serine/threonine-protein kinase receptor;receptor protein serine/threonine kinase)
- daf-14 (Smad-related protein daf-14)
- cki-1 (Cyclin-dependent kinase inhibitor 1)
- sta-1 (Signal transducer and activator of transcription 1)
- cdt-1 (CDT1 Geminin-binding domain-containing protein)
- F46C5.9 (WD_REPEATS_REGION domain-containing protein)
- daf-16 (Forkhead box protein O)
- lig-4 (DNA ligase IV)
- dsb-2 (Double-Strand Break factor)
- cosa-1 (Cyclin N-terminal domain-containing protein)
- flr-1 (amiloride-sensitive sodium channel family protein)
- rgs-2 (RGS domain-containing protein;Regulator of G-protein signaling rgs-2)
- cdk-1 (Cyclin-dependent kinase 1)
- let-23 (Receptor tyrosine-protein kinase let-23;receptor protein-tyrosine kinase)
- nrde-3 (Nuclear RNAi defective-3 protein)
- hpl-2 (Chromobox protein homolog hpl-2)
- sli-1 (E3 ubiquitin-protein ligase CBL)
- rpm-1 (E3 ubiquitin-protein ligase rpm-1)
- fsn-1 (F-box/SPRY domain-containing protein 1)
- egg-5 (Inactive protein-tyrosine phosphatase egg-5)
- set-4 (Histone-lysine N-methyltransferase Suv4-20)
- set-1 (Histone-lysine N-methyltransferase set-1;SET domain-containing protein)
- egl-4 (cGMP-dependent protein kinase;cGMP-dependent protein kinase egl-4)
- rgs-3 (RGS domain-containing protein;Regulator of G-protein signaling rgs-3)
- daf-3 (Smad protein daf-3)
- cdk-11.1 (Cyclin-dependent kinase 11.1)
- daf-7 (Dauer larva development regulatory growth factor daf-7)

Gene list: negative regulation of phosphorylation (GO:0042326)
